IRAK3
Homo sapiens, Harmonizome dataset KEA Substrates of Kinases

interleukin-1 receptor-associated kinase 3. This gene encodes a member of the interleukin-1 receptor-associated kinase protein family. Members of this family are essential components of the Toll/IL-R immune signal transduction pathways. This protein is primarily expressed in monocytes and macrophages and functions as a negative regulator of Toll-like receptor signaling. Mutations in this gene are associated with a susceptibility to asthma. Alternate splicing results in multiple transcript variants. [provided by RefSeq, May 2010] (NCBI Entrez Gene Database, 11213)

Link: http://www.ncbi.nlm.nih.gov/gene/11213
Set type: kinase
Association: substrate-kinase associations from low-throughput or high-throughput phosphoproteomics data
Measurement: association by data aggregation

Genes (2):
- IRAK1 (interleukin 1 receptor associated kinase 1)
- IRAK2 (interleukin 1 receptor associated kinase 2)
